GO term: 3-hydroxyanthranilate 3,4-dioxygenase activity
Species: Candida tropicalis MYA-3404
Database: Gene Ontology annotations
Description: Catalysis of the reaction: 3-hydroxyanthranilate + O2 = cis,cis-2-amino-3-(3-oxoprop-1-enyl)but-2-enedioate + H+.
Identifier: GO:0000334
Parent terms: is a oxidoreductase activity, acting on single donors with incorporation of molecular oxygen, incorporation of two atoms of oxygen
Aspect: molecular function
Evidence codes: IEA electronic annotation

Genes annotated directly (1):
- CTRG_00583 (3-hydroxyanthranilate 3,4-dioxygenase): enables, IEA
